Relations of Homo sapiens RPAIN in curated interaction databases, through Pathway Commons

RPAIN interacts with ADH6 (IntAct/BioGRID) [PMID 21988832]; APEX1 (BioGRID) [PMID 28986522]; BANP (BioGRID) [PMID 33961781]; CDCA5 (IntAct/BioGRID) [PMID 21988832]; CLNK (IntAct/BioGRID) [PMID 25814554]; CUL3 (BioGRID) [PMID 35563538]; CYP17A1 (IntAct/BioGRID) [PMID 21988832]; GSTA1 (IntAct/BioGRID) [PMID 21988832]; HNF4A (BIND) [PMID 14988562]; HNRNPL (BioGRID) [PMID 28611215]; ONECUT1 (BIND) [PMID 14988562]; OXSR1 (BioGRID) [PMID 33961781]; PDXDC1 (BioGRID) [PMID 33961781]; RAD51B (IntAct/BioGRID) [PMID 32296183]; RPA1 (IntAct/BioGRID) [PMID 26186194, 28514442, 33961781]; RPA2 (BioGRID) [PMID 26186194, 33961781]; TNS4 (IntAct/BioGRID) [PMID 25814554]; UBR7 (IntAct/BioGRID) [PMID 26186194, 28514442].